UBE2G1
Homo sapiens, miEAA, miRTarBase mature

microRNAs (47):
hsa-miR-1184 hsa-miR-1205 hsa-miR-1226-3p hsa-miR-1252-5p hsa-miR-1270 hsa-miR-139-3p hsa-miR-155-5p hsa-miR-17-3p hsa-miR-1827 hsa-miR-18a-5p hsa-miR-1910-3p hsa-miR-2467-3p hsa-miR-27a-3p hsa-miR-27b-3p hsa-miR-3154 hsa-miR-3158-5p hsa-miR-3173-3p hsa-miR-320a-3p hsa-miR-338-5p hsa-miR-345-3p hsa-miR-3919 hsa-miR-4428 hsa-miR-4434 hsa-miR-4516 hsa-miR-4517
hsa-miR-4521 hsa-miR-4531 hsa-miR-4670-3p hsa-miR-4693-3p hsa-miR-4712-3p hsa-miR-4725-5p hsa-miR-4759 hsa-miR-493-5p hsa-miR-513c-5p hsa-miR-514b-5p hsa-miR-5197-3p hsa-miR-539-5p hsa-miR-548c-3p hsa-miR-5703 hsa-miR-620 hsa-miR-6507-5p hsa-miR-6511a-5p hsa-miR-6770-5p hsa-miR-6800-5p hsa-miR-6826-5p hsa-miR-6866-5p hsa-miR-6891-5p
